atrial heart septal defect 3
Homo sapiens, Rat Genome Database disease ontology annotations

An atrial heart septal defect type 3 that has material basis in heterozygous mutation in the myosin heavy chain-6 gene (MYH6) on chromosome 14q12.

Identifier: DOID:0110108
Synonyms: ASD3; atrial septal defect 3
Parent terms: is a atrial heart septal defect; is a genetic disease
Evidence codes: EXP inferred from experiment; IAGP association of genotype and phenotype

Genes annotated directly (1):
- MYH6 (myosin heavy chain 6): EXP from CTD; IAGP from ClinVar; IAGP from OMIM; 13 more
